Disease: Bullous Dermatitis
Species: Homo sapiens
Database: DisGeNET, all sources
UMLS: C0085932
Class: Disease or Syndrome

Score below 0.1, mostly text-mined (10):
- COL17A1 (collagen type XVII alpha 1 chain)
- DSG3 (desmoglein 3)
- DST (dystonin)
- COL7A1 (collagen type VII alpha 1 chain)
- HLA-B (major histocompatibility complex, class I, B)
- PDCD1 (programmed cell death 1)
- RASA1 (RAS p21 protein activator 1)
- RASA2 (RAS p21 protein activator 2)
- IQGAP1 (IQ motif containing GTPase activating protein 1)
- PART1 (prostate androgen-regulated transcript 1)
